(R,S)-4-PPG
Homo sapiens, DGIdb

Targets (4):
- GRM4 (glutamate metabotropic receptor 4): agonist; GuideToPharmacology
- GRM6 (glutamate metabotropic receptor 6): agonist; GuideToPharmacology
- GRM7 (glutamate metabotropic receptor 7): agonist; GuideToPharmacology
- GRM8 (glutamate metabotropic receptor 8): agonist; GuideToPharmacology
